MCOLN2 (Homo sapiens): relations recorded in curated interaction databases

MCOLN2 interacts with BIRC3 (BioGRID) [PMID 30948266]; CLEC2B (BioGRID) [PMID 33961781]; CNTNAP3 (BioGRID) [PMID 33961781]; DNAJB9 (BioGRID) [PMID 33961781]; DSE (BioGRID) [PMID 33961781]; FUT8 (BioGRID) [PMID 33961781]; GOLIM4 (BioGRID) [PMID 33961781]; LETMD1 (BioGRID) [PMID 33961781]; LY6D (BioGRID) [PMID 33961781]; MAN2A2 (BioGRID) [PMID 33961781]; MCOLN1 (BioGRID) [PMID 33961781, 35271311]; MCOLN3 (IntAct/BioGRID) [PMID 26186194, 28514442, 33961781]; MGAT1 (BioGRID) [PMID 33961781]; MTCL3 (BioGRID) [PMID 33961781]; NUDCD2 (BioGRID) [PMID 32665550]; OSGEPL1 (BioGRID) [PMID 33961781]; PDF (BioGRID) [PMID 33961781]; PDZD8 (BioGRID) [PMID 33961781]; POTEF (BioGRID) [PMID 33961781]; PTPRD (BioGRID) [PMID 33961781]; RAB9A (BioGRID) [PMID 33961781]; RHBDD1 (BioGRID) [PMID 33961781]; SHPK (BioGRID) [PMID 33961781]; SRC (BioGRID) [PMID 33961781]; STAU1 (BioGRID) [PMID 30948266].
MCOLN2 interacts with STX16 (BioGRID) [PMID 33961781]; TP53 (BioGRID) [PMID 32807901]; TTC28 (BioGRID) [PMID 33961781]; UFSP2 (BioGRID) [PMID 33961781]; USP33 (BioGRID) [PMID 33961781]; UTRN (BioGRID) [PMID 33961781].